# fusionfission

Organism: Homo sapiens
Source: Harmonizome dataset GeneRIF Biological Term Annotations
Set type: biological term
Association: gene-biological term associations from literature-supported statements describing functions of genes
Measurement: association by literature curation

Genes (7):
RAB11FIP1, DNM1L, RHOT1, RAB11A, MFF, TRAP1, RHOT2
